Gene list: Trypanosomiasis, African
Species: Homo sapiens
Database: Harmonizome dataset HuGE Navigator Gene-Phenotype Associations
Set type: phenotype
Association: gene-phenotype associations by automated GWAS curation
Measurement: genetic association by text-mining

Genes (9):
- IL1A (interleukin 1 alpha)
- HLA-G (major histocompatibility complex, class I, G)
- TNF (tumor necrosis factor)
- APOL1 (apolipoprotein L1)
- IL10 (interleukin 10)
- IFNG (interferon gamma)
- IL6 (interleukin 6)
- CXCL8 (C-X-C motif chemokine ligand 8)
- IL4 (interleukin 4)
